# monoatomic anion transport

Organism: Macaca mulatta
Source: Gene Ontology annotations
Aspect: biological process
Evidence codes: IBA biological aspect of ancestor; IEA electronic annotation

The directed movement of a monoatomic anion, into, out of or within a cell, or between cells, by means of some agent such as a transporter or pore. Monatomic anions (also called simple anions) are negatively charged ions consisting of exactly one atom.

Genes annotated directly (1):
- CLIC6 (chloride intracellular channel 6): involved in, IBA

Genes annotated directly: involved in, IEA (13):
- SLC26A9 (solute carrier family 26 member 9)
- SLC4A4 (solute carrier family 4 member 4)
- SLC4A1 (solute carrier family 4 member 1)
- SLC4A9 (solute carrier family 4 member 9)
- VDAC2 (voltage dependent anion channel 2)
- SLC4A2 (solute carrier family 4 member 2)
- SLC4A7 (solute carrier family 4 member 7)
- SLC4A5 (solute carrier family 4 member 5)
- SLC4A3 (solute carrier family 4 member 3)
- LRRC8A (leucine rich repeat containing 8 VRAC subunit A)
- SLC4A11 (solute carrier family 4 member 11)
- SLC4A10 (solute carrier family 4 member 10)
- SLC4A8 (solute carrier family 4 member 8)

Further genes annotated to more specific terms (110):
SLC12A7, P2RY4, SLC19A1, SLC6A14, GABRD, SLC5A5, CLCA2, SLC12A1, MFSD8, CLCA1, PANX1, TTYH2, VWF, GABRQ, SLC1A3, SLC6A2, P2RX5, GLRA3, CLCNKB, VDAC1, CLCN3, ANO5, BEST2, GABRA5, CLCN1,
LRRC8B, SLC5A6, CFTR, GABRG1, GABRP, ANO4, SLC26A2, PACC1, CLCN7, ANO8, SLC1A1, GABRR2, ANO10, BEST3, SLC12A4, SLC26A3, LRRC8C, SLC12A9, TMC4, LOC100425888, CLCC1, SLC26A1, SLC12A8, CLIC3, BEST4,
LRRC8D, GABRB3, SLC12A3, SLC6A1, SLC26A6, TTYH3, OSTM1, SLC26A5, CLCA4, SLC26A10, SLC26A11, CLCN2, GABRE, SLC12A2, BSND, GLRA4, CLCN6, SLC17A3, TTYH1, GABRG2, CLCN5, GLRA2, CLCN4, GABRG3, AQP6,
GABRA2, GLRB, LOC715292, SLC26A8, GABRB2, GPR89A, CLIC4, GLRA1, VDAC3, SLC5A8, GABRA3, CLNS1A, SLC26A4, ANO6, GABRB1, SLC26A7, CLIC2, ANO7, LRRC8E, SLC12A6, KCNK1, KCNQ1, BEST1, ANO1, CLIC1,
ANO3, CLIC5, LOC703259, GABRR3, GABRA4, GABRR1, GABRA1, SLC12A5, SLC18B1, GABRA6

Identifier: GO:0006820
Parent terms: is a monoatomic ion transport
Child terms with annotated genes: chloride transport (104); iodide transport (8); monoatomic anion transmembrane transport (114)
